Prdm10 (PR domain containing 10)
Mus musculus, TransmiR v3, ChIP-seq

Level 1: binding at a predicted promoter (6):
- mmu-mir-7668
- mmu-mir-7048
- mmu-mir-101c
- mmu-mir-12193
- mmu-mir-497b
- mmu-mir-12191

Level 2: binding at a promoter supported by high-throughput data (16):
mmu-mir-5617, mmu-mir-7017, mmu-mir-7020, mmu-mir-7000, mmu-mir-6913, mmu-mir-6979, mmu-mir-1198, mmu-mir-5623, mmu-mir-7081, mmu-mir-707, mmu-mir-8102, mmu-mir-8108, mmu-mir-7038, mmu-mir-7008, mmu-mir-6418, mmu-mir-6988
